Organism: Gallus gallus
Source: Gene Ontology annotations
Aspect: biological process
Evidence codes: IEA electronic annotation

Genes annotated directly: involved in, IEA (6):
ATP12A, ATP1A1, ATP1A2, ATP1A3, ATP1B1, BAK1

GO term: establishment or maintenance of transmembrane electrochemical gradient
The directed movement of ions to establish or maintain an electrochemical gradient across a membrane by means of some agent such as a transporter or pore.
Identifier: GO:0010248
Parent terms: is a monoatomic ion transmembrane transport
